Curated Gene Ontology annotations of one organism
Evidence codes: EXP inferred from experiment; IDA direct assay; ISS sequence or structural similarity

periplasmic space (cellular component, GO:0042597)
- dddY (Dimethylsulfoniopropionate lyase DddY): located in, EXP PMID:21248856

cis-3,4-dihydrophenanthrene-3,4-diol dehydrogenase activity (molecular function, GO:0018507)
- phnB (Cis-3,4-dihydrophenanthrene-3,4-diol dehydrogenase): enables, IDA

dimethylpropiothetin dethiomethylase activity (molecular function, GO:0047869)
- dddY: enables, EXP PMID:21248856

maleate isomerase activity (molecular function, GO:0050076)
- maiA (Maleate isomerase): enables, IDA PMID:9345272

phosphinothricin N-acetyltransferase activity (molecular function, GO:0102971)
- pat (Phosphinothricin N-acetyltransferase): enables, ISS

phenanthrene catabolic process (biological process, GO:0042216)
- phnB: involved in, IDA

protein homotetramerization (biological process, GO:0051289)
- maiA: involved in, IDA PMID:9345272

Organism: Alcaligenes faecalis
